POTEI (Homo sapiens): relations recorded in curated interaction databases

POTEI interacts with AASDHPPT (IntAct/BioGRID) [PMID 26186194, 28514442, 33961781]; ABRA (BioGRID) [PMID 33961781]; ACTB (BioGRID) [PMID 33961781]; ACTC1 (BioGRID) [PMID 30890647]; ADAR (BioGRID) [PMID 32433965]; ADARB1 (BioGRID) [PMID 32433965]; ADAT3 (BioGRID) [PMID 33961781]; AFM (IntAct/BioGRID) [PMID 28514442, 33961781]; ARL6IP6 (BioGRID) [PMID 33961781]; ATPSCKMT (BioGRID) [PMID 33961781]; BAG1 (BioGRID) [PMID 34428256]; BMI1 (IntAct) [PMID 34316702]; BRF1 (BioGRID) [PMID 30413534]; C1QTNF1 (BioGRID) [PMID 33961781]; C20orf203 (IntAct/BioGRID) [PMID 26186194, 28514442, 33961781]; CAP1 (IntAct/BioGRID) [PMID 28514442, 33961781]; CAP2 (IntAct/BioGRID) [PMID 28514442, 33961781]; CBY2 (BioGRID) [PMID 33961781]; CCDC22 (IntAct/BioGRID) [PMID 28514442, 33961781]; CCDC40 (IntAct/BioGRID) [PMID 28514442, 33961781]; CDKL4 (IntAct/BioGRID) [PMID 26186194, 28514442, 33961781]; CEP43 (IntAct/BioGRID) [PMID 26186194, 28514442, 33961781]; CFI (BioGRID) [PMID 33961781]; CTBP1 (IntAct) [PMID 31041561]; CYP51A1 (IntAct/BioGRID) [PMID 26186194, 28514442, 33961781].
POTEI interacts with CYTH1 (BioGRID) [PMID 33961781]; DDRGK1 (BioGRID) [PMID 32807901]; DHX33 (BioGRID) [PMID 33961781]; DKK1 (IntAct/BioGRID) [PMID 26186194, 28514442, 33961781]; DTNA (IntAct/BioGRID) [PMID 26186194, 28514442, 33961781]; DUSP23 (IntAct/BioGRID) [PMID 28330616]; EIF1B (BioGRID) [PMID 33961781]; EMP3 (BioGRID) [PMID 33961781]; EPB41L2 (IntAct/BioGRID) [PMID 28514442, 33961781]; FGFR3 (BioGRID) [PMID 33961781]; FIGNL1 (IntAct/BioGRID) [PMID 28514442]; GC (IntAct/BioGRID) [PMID 28514442, 33961781]; GGT5 (IntAct/BioGRID) [PMID 28514442, 33961781]; GSN (BioGRID) [PMID 33961781]; HADHB (IntAct/BioGRID) [PMID 28514442, 33961781]; HEXIM1 (BioGRID) [PMID 29845934]; HPCAL4 (BioGRID) [PMID 33961781]; HSD17B3 (IntAct/BioGRID) [PMID 26186194, 28514442]; HTRA2 (IntAct/BioGRID) [PMID 31617661]; IKZF1 (IntAct/BioGRID) [PMID 28514442, 33961781]; IL1RL2 (IntAct/BioGRID) [PMID 28514442, 33961781]; KRT38 (BioGRID) [PMID 33961781]; LARP7 (BioGRID) [PMID 29845934]; LPAR2 (BioGRID) [PMID 33961781]; LRRC20 (BioGRID) [PMID 33961781].
POTEI interacts with MAEA (BioGRID) [PMID 33961781]; MALSU1 (BioGRID) [PMID 33961781]; MARCHF9 (IntAct/BioGRID) [PMID 28514442, 33961781]; MEPCE (BioGRID) [PMID 29845934]; MME (BioGRID) [PMID 17342744]; MTSS2 (BioGRID) [PMID 33961781]; MYCN (BioGRID) [PMID 35013218]; MYO6 (IntAct/BioGRID) [PMID 28514442, 33961781]; NDUFA4L2 (IntAct/BioGRID) [PMID 28514442, 33961781]; NID2 (BioGRID) [PMID 33961781]; NUS1 (IntAct/BioGRID) [PMID 28514442, 33961781]; OSER1 (BioGRID) [PMID 33961781]; PARVG (BioGRID) [PMID 33961781]; PCGF3 (BioGRID) [PMID 33961781]; PDCL3 (BioGRID) [PMID 33961781]; PHACTR2 (IntAct/BioGRID) [PMID 28514442, 33961781]; PIGO (IntAct/BioGRID) [PMID 28514442]; PLEKHF1 (BioGRID) [PMID 33961781]; PLEKHG3 (BioGRID) [PMID 33961781]; PLK4 (BioGRID) [PMID 27872092]; POLH (IntAct/BioGRID) [PMID 28514442, 33961781]; RBBP6 (BioGRID) [PMID 33961781]; RNASE3 (IntAct/BioGRID) [PMID 28514442, 33961781]; RPRD2 (BioGRID) [PMID 33961781]; RRN3 (BioGRID) [PMID 33961781].
POTEI interacts with S100A4 (BioGRID) [PMID 33961781]; SCIN (BioGRID) [PMID 33961781]; SLC25A11 (IntAct/BioGRID) [PMID 26186194, 28514442, 33961781]; SMNDC1 (BioGRID) [PMID 33961781]; SPPL2B (BioGRID) [PMID 33961781]; SSH1 (BioGRID) [PMID 33961781]; SYNGR1 (BioGRID) [PMID 33961781]; TEX19 (BioGRID) [PMID 33961781]; TEX264 (IntAct/BioGRID) [PMID 26186194, 28514442, 33961781]; TFCP2 (BioGRID) [PMID 31501420]; TMED5 (BioGRID) [PMID 33961781]; TMEM134 (BioGRID) [PMID 33961781]; TMOD3 (IntAct/BioGRID) [PMID 28514442, 33961781]; TPMT (BioGRID) [PMID 33961781]; TPST2 (BioGRID) [PMID 33961781]; TRIM37 (BioGRID) [PMID 33194618]; USP14 (BioGRID) [PMID 30425250]; WASH3P (BioGRID) [PMID 33961781]; YAP1 (BioGRID) [PMID 31501420].